Organism: Homo sapiens
Source: ChEA3 tissue library, adipose
Content: genes co-expressed with the factor in samples of this tissue

Co-expressed genes (300):
ZNF44, CHRNA7, MACROD2, DMC1, ZNF566, TPM3P9, CHST6, PAAF1, A2ML1, ZFP30, RP11-402K9.1, TRIML2, ZNF253, ZCCHC8, LINC02210, TMEM17, EEF1AKMT3, ZNF766, ZFP2, SHISA7, ZNF844, AC006014.8, PTGDR, HFM1, THEM4,
RGPD8, RABEPK, ZNF792, DPF1, TESPA1, RYR3, RASSF9, TIPIN, NEDD8-MDP1, RP11-176H8.3, RLIMP2, CTC-338M12.13, RP1-159M24.1, PPDPFL, RPL37P23, RPL14P3, RP11-244J10.1, RP11-386M24.4, TNRC18P1, EFHC2, DPY19L1P2, CYP4F11, CFHR1, CEP89, BMPR1A,
RP11-452N17.1, TTC39A, PIPSL, MCOLN3, CH507-9B2.9, HEY2, CEACAM3, DUOX1, ASTE1, RP11-475C16.1, SFXN2, DPPA4, NEURL1, ABC13-48559800H2.1, FTH1P20, GCOM1, ZNF382, SIRT5, RP11-73B2.6, BATF2, RP13-104F24.3, ZCCHC9, TMEM186, SFMBT2, SETDB2,
SIX3, HSP90AB3P, POLR2J4, MCM8, ADCY10P1, NRBF2P3, CDK5RAP1, KLHL4, SPATA6, CRACR2A, ZNF561, CCDC152, ZNF385D, CERS5, ATAD3C, USP16, FN3K, UBR2, ZNF71, NME7, GS1-114I9.3, HERC2P4, INTS10, WDR20, EPM2A,
ATXN7L2, TBC1D10C, PPOX, FAM149A, RAB11FIP1P1, MICU3, GABPB1, TUBB2BP1, RPS23P8, ARG2, NOL8, CBL, ALKBH2, EEF1A1P6, HECTD2, CMC1, CARD16, SENP7, ANAPC10, TRIM52, DNAJC18, UEVLD, AC093616.4, RAB22A, CRNKL1,
ZNF345, RNF115, GOLPH3L, ZNF430, WIPF2, PGF, RP11-507K12.1, NPM1P14, TAB3, ZNF318, TIMM8A, VPS36, RUBCN, KAT14, KMT5B, RNF168, LA16C-306E5.2, BCORL1, RHBDD1, RCOR3, LRRC37A16P, NUGGC, IFT122, NOL9, RAB11FIP4,
USP48, MTMR3, TBC1D5, LL22NC03-80A10.6, RNF144B, ANKEF1, USP30, ANKMY2, ZC3H8, CCDC14, TMTC4, GCA, GRIPAP1, KDM3A, TIFA, EFNA5, RNASEK-C17orf49, EEIG2, CRADD, FRMD3, U2SURP, ZNF789, SNX11, GNRHR2, TRMT6,
SLITRK2, ZNF280D, DGKH, CDK8, LMLN, MTIF2, RABGAP1L, GFRA1, FGF23, CSNK2A2, RBBP5, DDX18, ANGEL1, ACOT9, ACVR2B, ZNF431, HERC2P9, CDCA3, ZNF791, BKGD, ZNF273, CHST15, SLC4A1, CREB5, MLYCD,
DNM1, NPIPB4, THADA, CLDN18, HCST, FBXW2, TMCC3, ZNF662, FAM241A, HS3ST1, FAM53C, KLHL33, DDX19A, ZNF471, TMEM266, ZNF444, SMC6, LCMT1, RET, KCTD3, C15orf40, CATSPER2, FAM47E, NEMF, TRMT9B,
RBM25, ODF2L, ZNF554, GOLGA8N, PEX3, RPS7P4, LGALSL, ZFP14, DCAF12, PHETA1, ZBTB8A, RSKR, SHQ1, VAMP4, TRIM22, TGFBRAP1, MORN3, MASP2, ZNF7, ATXN3, LRCH3, WDPCP, PRKRIP1, USP8, SCLY,
KIF6, DRC8, ZNF321P, CTD-2521M24.4, ZSCAN30, FBXL20, LRAT, UPF3A, SPEF2, BOD1L1, TOR4A, EBF1, CRBN, IPO11, NOVA1, CLCN6, SRRM1, ATP6V0A2, SLC12A9, CHD8, GCNT3, BMP6, SLC52A1, RPS6KA5, CASP10,
POLR2H, SYNJ2BP, RLF, MTMR9, RBM38, KLHL3, ABCC9, ZNF585B, ZNF606, CEP43, ZNF519, ZNF558, SCAI, TLK2, TMEM105, POLR1F, TAPBPL, DZANK1, SPIRE1, RPL32P3, ZGRF1, RPL3L, CEP126, RBM28, NSRP1

Transcription factor: ZNF419 (zinc finger protein 419)
